# Duane retraction syndrome 3

Organism: Caenorhabditis elegans
Source: Alliance of Genome Resources disease annotations
Evidence codes: IEA electronic annotation

A Duane retraction syndrome that has material basis in heterozygous mutation in the MAFB gene on chromosome 20q12.

Associated genes (1):
- maf-1 (Neural retina-specific leucine zipper protein): implicated via orthology, IEA based on MAFB (Hsa)

Identifier: DOID:0061029
Synonyms: Duane retraction syndrome 3 with or without deafness; Duane retraction syndrome type 3; Duane syndrome type 3; DURS3
Parent terms: is a autosomal dominant disease; is a Duane retraction syndrome
